Phenotype: abnormal melanosome morphology
Species: Mus musculus
Database: Mouse Genome Informatics, Mammalian Phenotype annotations of single-gene genotypes
Description: any structural anomaly of the tissue-specific cytoplasmic organelles within which melanin pigments are synthesized and stored
Identifier: MP:0005075
Synonyms: abnormal melanosome
Parent terms: is a abnormal melanocyte morphology; is a abnormal intracellular organelle morphology
Child terms with annotated genes: abnormal hair follicle melanin granule morphology (10); abnormal hair shaft melanin granule morphology (15); abnormal retina melanin granule morphology (5); abnormal choroid melanin granule morphology (3); abnormal pheomelanosome morphology (2); abnormal melanosome maturation (1); abnormal melanosome size (3)

Genes whose perturbation gives this phenotype (21):
- Slc24a5 (solute carrier family 24, member 5): Slc24a5<tm1Lex>/Slc24a5<tm1Lex> PMID:18424845
- Gpr143 (G protein-coupled receptor 143): Gpr143<tm1Inc>/Y PMID:11092754
- Trappc6a (trafficking protein particle complex 6A): Trappc6a<mhyp>/Trappc6a<mhyp> PMID:16697553
- Bloc1s5 (biogenesis of lysosomal organelles complex-1, subunit 5, muted): Bloc1s5<mu>/Bloc1s5<mu> PMID:15009730; Bloc1s5<mu>/Bloc1s5<mu> PMID:11912185
- Pmel (premelanosome protein): Pmel<tm1.1Sson>/Pmel<tm1.1Sson> PMID:21949658
- Lyst (lysosomal trafficking regulator): Lyst<bg>/Lyst<bg> PMID:4697831; Lyst<bg-grey>/Lyst<bg-grey> PMID:16518687
- Kit (Kit proto-oncogene receptor tyrosine kinase): Kit<W-v>/Kit<W-v> PMID:1490901
- Bace2 (beta-site APP-cleaving enzyme 2): Bace2<tm1Bdes>/Bace2<tm1Bdes> PMID:23754390
- Edn3 (endothelin 3): Edn3<ls>/Edn3<ls> PMID:14138974; Edn3<ls>/Edn3<+> PMID:14138974
- Fig4 (FIG4 phosphoinositide 5-phosphatase): Fig4<plt1>/Fig4<plt1> PMID:17572665
- Vps33a (VPS33A CORVET/HOPS core subunit): Vps33a<bf>/Vps33a<bf> PMID:12538872
- Bloc1s3 (biogenesis of lysosomal organelles complex-1, subunit 3): Bloc1s3<rp>/Bloc1s3<rp> PMID:12445206
- Rab38 (RAB38, member RAS oncogene family): Rab38<cht>/Rab38<cht> PMID:11917121
- Ap3b1 (adaptor-related protein complex 3, beta 1 subunit): Ap3b1<pe>/Ap3b1<pe> PMID:12445206; Ap3b1<tm1Sms>/Ap3b1<tm1Sms> PMID:11058094
- Bloc1s4 (biogenesis of lysosomal organelles complex-1, subunit 4, cappuccino): Bloc1s4<cno>/Bloc1s4<cno> PMID:11110696; Bloc1s4<cno>/Bloc1s4<cno> PMID:12445206
- Hps4 (HPS4, biogenesis of lysosomal organelles complex 3 subunit 2): Hps4<le>/Hps4<le> PMID:6031677; Hps4<le>/Hps4<le> PMID:12445206
- Hps1 (HPS1, biogenesis of lysosomal organelles complex 3 subunit 1): Hps1<ep>/Hps1<ep> PMID:6031677; Hps1<ep>/Hps1<ep> PMID:9256466; Hps1<ep>/Hps1<ep> PMID:12445206
- Hps3 (HPS3, biogenesis of lysosomal organelles complex 2 subunit 1): Hps3<coa>/Hps3<coa> PMID:12445206
- Myo5a (myosin VA): Myo5a<tm1a(KOMP)Wtsi>/Myo5a<tm1a(KOMP)Wtsi> PMID:24721909
- Bloc1s6 (biogenesis of lysosomal organelles complex-1, subunit 6, pallidin): Bloc1s6<pa>/Bloc1s6<pa> PMID:12445206
- Tyr (tyrosinase): Tyr<c-2J>/Tyr<c-2J> PMID:21968110

Further genes annotated to more specific terms (24):
Kxd1 Zdhhc21 Mitf Elovl3 Arcn1 Liph Lef1 Dtnbp1 Gata3 Foxn1 Dct Sox10 Ostm1 Krt17 Atp7a Adamts20 Eda Bcl2 Clcn7 gdn Pah Mc1r Stra6 Rhbdf2
